Organism: Homo sapiens
Source: miEAA, NPInter mature

microRNAs (30):
- hsa-miR-129-5p
- hsa-miR-136-3p
- hsa-miR-142-3p
- hsa-miR-154-3p
- hsa-miR-186-3p
- hsa-miR-199a-5p
- hsa-miR-199b-5p
- hsa-miR-299-3p
- hsa-miR-30b-3p
- hsa-miR-30d-3p
- hsa-miR-30e-3p
- hsa-miR-328-3p
- hsa-miR-329-3p
- hsa-miR-33a-3p
- hsa-miR-33b-3p
- hsa-miR-362-5p
- hsa-miR-370-3p
- hsa-miR-375-3p
- hsa-miR-377-3p
- hsa-miR-379-3p
- hsa-miR-409-5p
- hsa-miR-425-5p
- hsa-miR-494-3p
- hsa-miR-495-3p
- hsa-miR-543
- hsa-miR-5590-3p
- hsa-miR-5688
- hsa-miR-582-3p
- hsa-miR-613
- hsa-miR-758-3p

microRNA set: NONHSAG047163
